Organism: Homo sapiens
Source: miEAA, miRTarBase mature

microRNAs (34):
- hsa-miR-106a-3p
- hsa-miR-1304-3p
- hsa-miR-130a-3p
- hsa-miR-130b-3p
- hsa-miR-198
- hsa-miR-24-3p
- hsa-miR-29a-5p
- hsa-miR-301a-3p
- hsa-miR-301b-3p
- hsa-miR-3149
- hsa-miR-335-5p
- hsa-miR-3622b-5p
- hsa-miR-3666
- hsa-miR-411-5p
- hsa-miR-4267
- hsa-miR-4284
- hsa-miR-4295
- hsa-miR-4485-5p
- hsa-miR-4524a-3p
- hsa-miR-454-3p
- hsa-miR-4716-5p
- hsa-miR-4772-3p
- hsa-miR-4781-3p
- hsa-miR-5197-5p
- hsa-miR-6134
- hsa-miR-629-5p
- hsa-miR-6769a-5p
- hsa-miR-6769b-5p
- hsa-miR-6788-3p
- hsa-miR-6793-5p
- hsa-miR-6832-5p
- hsa-miR-6839-3p
- hsa-miR-6890-3p
- hsa-miR-8057

microRNA set: GPR82
